Gene list: STAT5 activation downstream of FLT3 ITD mutants
Species: Homo sapiens
Database: Harmonizome dataset Reactome Pathways 2024
Link: https://reactome.org/PathwayBrowser/#/R-HSA-9702518
Set type: pathway
Association: protein-pathway associations from curated pathways
Measurement: association by literature curation

Genes (10):
- NOX4 (NADPH oxidase 4)
- GAB2 (GRB2 associated binding protein 2)
- PTPN11 (protein tyrosine phosphatase non-receptor type 11)
- STAT5B (signal transducer and activator of transcription 5B)
- PIM1 (Pim-1 proto-oncogene, serine/threonine kinase)
- BCL2L1 (BCL2 like 1)
- FLT3 (fms related receptor tyrosine kinase 3)
- GRB2 (growth factor receptor bound protein 2)
- STAT5A (signal transducer and activator of transcription 5A)
- CDKN1A (cyclin dependent kinase inhibitor 1A)
